Set: 16760443-SuppTable2
Species: Homo sapiens
Database: Harmonizome dataset GeneSigDB Published Gene Signatures
Study: PMID:16760443
Link: http://genesigdb.org/genesigdb/signaturedetail.jsp?signatureId=16760443-SuppTable2
Set type: PubMedID
Association: gene-PubMedID associations by PubMedID of publication reporting gene signature
Measurement: association by data aggregation

Genes (156):
ADTRP, AHNAK, AHR, ALOX5, ARPC1B, ATXN1, AUTS2, BACH2, BATF, BCL2A1, BMP7, BUB1B, BYSL, CASP8, CBX2, CCL17, CCNB2, CCND1, CD44, CD58, CD83, CDC25B, CDC6, CDC7, CDK4,
CFLAR, CHD9, CSTF3, CTSH, CXCR3, CYB5R2, DDT, DEPDC1, DHFR, DLEU1, DOCK10, DTX4, DUT, EBI3, EIF2AK3, ENTPD1, FNBP1, FSHB, GALNT18, GGT1, GGT2P, GLO1, GMNN, GNA13, GNG8,
GRSF1, GTF3A, HCK, HDGF, HIP1R, HLA-E, HLA-F, HLA-G, HMGB1, HTR1D, ICAM1, ID3, IL10RA, IL16, IL18, IL2RG, IL6R, IRAK2, ITGB2, ITPR3, JAK2, JAK3, KYNU, LIMD1, LMO2,
LRPPRC, LSM3, LTBP1, LY75, MAP3K4, MAP3K8, MAPKAPK5, MATR3, MAZ, MIF, MME, MPHOSPH9, MRPL23, MRPL47, MRPS2, MSH6, MYBL1, MYC, NEK1, NEXN, NOLC1, NOTCH3, NREP, NSD2, NUDT6,
NUP205, NUP62, OR4A15, OXCT1, PIM1, PNN, POLE3, PPP1R14B, PTGIR, PTPN1, PTTG1, RAB29, RALBP1, RANBP1, RASGRF1, RFC3, RFC4, RIN2, RUBCNL, SAMSN1, SFPQ, SLA, SLAMF1, SLC35E3, SMARCA4,
SNRPA1, SNX11, SRPK1, SSBP2, STAT3, STRBP, STX19, SULT1A2, TBL2, TCF3, TCL1A, TERT, TICAM2, TLR1, TLR2, TNFAIP3, TNFRSF1B, TNFSF10, TOP1, TRABD, TRAF1, TRIP13, TRMT10C, TTK, UBE2S,
UCK2, VMP1, VPREB3, VRK1, YTHDF1, ZSWIM8
